# MYT1L (myelin transcription factor 1 like)

Organism: Homo sapiens
Source: ChEA3 tissue library, hematopoietic
Content: genes co-expressed with the factor in samples of this tissue

Co-expressed genes (300):
CHST6, VWA5B1, SLC28A2, DDX25, TACC2, GLB1L3, TCF23, IL17RD, MOGAT3, DOCK8-AS1, IGHVII-20-3, ADAM29, ZNF382, RHBG, SCN3B, HMGB1P39, PDE4C, CA5A, PTCD1, C3orf70, DRAXIN, CTRC, SH2D3A, NPFFR1, SYNPO2L,
ZNF843, SLC7A14, RP11-244E17.1, MRPS28, RBM22P2, LRRD1, RIMS2, HAMP, SYP, ZNF483, SLC1A6, KIR3DX1, GATD1, MYH7B, RNF207, CA6, DENND2A, DACT3, SLC29A4, SAMD5, AC073065.3, SMIM31, SSTR2, ZNF793, GGT6,
CX3CL1, MOBP, PLPP2, MAS1, P2RX5-TAX1BP3, KCNJ5, HAP1, CHDH, ADAMTS4, GREB1, CNKSR3, SHH, YWHAQP5, KCTD19, PLA2G4C, KLHL26, RP11-111M22.2, FBXO27, ATCAY, ABCB5, IQANK1, ZNF19, ARHGEF4, ZBTB8A, SCRG1,
ANKS4B, RPS6P8, GTF2IRD2, BCAS4, MPLKIP, RP11-15G8.1, TLCD2, ZBTB8B, RP11-382D8.5, USHBP1, ZFP14, ARK2C, DNAL1, CCDC27, SVOP, PRKN, PRELP, FFAR4, CPT1C, GALNT9, TTYH1, AC016712.1, C2orf92, WTIP, MARVELD3,
KSR2, TMEM52B, BORCS8, RP11-278J20.2, ZNF713, SPATA17, PCDHA5, ZNF969P, AC009967.3, BPHL, TSPAN10, RFTN2, RP11-286N22.8, PRSS27, RAPGEF4, POPDC1, Z97634.3, LEP, NPHP1, RPL14P1, PLXNA3, CHST5, GTF2IRD1, NSRP1, FITM2,
PCDHB1, DSG3, CDKL5, RPS3AP32, FBLIM1, TTC16, CFAP74, MYO15A, RPLP0P2, C14orf39, CAMK2B, CA14, CCDC40, TRPV3, LGI1, VSTM4, RP11-484L7.1, BMPR1A, CCDC142, MRPS17P1, RP11-58E21.1, KB-1980E6.2, MAST1, PKD2L2, CFAP221,
C5AR2, SCIN, ZNF774, RERG, TMEM68, DGCR5, PRELID3A, RP4-667H12.4, SLC24A2, RP11-771F20.1, STRA6, GALR1, CCR4, HERC2P8, TERB1, TMEM120B, GRAMD2A, AC073551.1, RP11-111N20.4, KLC3, TMEM130, PCDHA9, RP5-1193P9.2, XKR4, IGHVII-62-1,
RP11-17E15.1, ONECUT3, RP11-529J17.5, FXYD6P3, RP11-627K11.5, AC005042.1, AC006499.9, AC007322.5, AC008622.1, AC008641.1, AC011380.1, AC012363.1, AC016734.1, AC018902.1, AC022210.1, AC026449.1, AC055866.1, AC069499.1, AC073130.2, AC091304.1, AC098784.1, AC104581.1, AC105009.1, AC126407.1, AL049872.1,
AL138751.1, AL158839.1, AL356135.1, AP001888.1, CR759815.1, CR847794.1, CT476828.15, CT476828.7, CT476828.8, CTD-2031P19.4, GU182354.5, GU182358.3, HCG19P, IGHD1-1, IGHD1-14, IGHD1-20, IGHD1-26, IGHD1-7, IGHD1OR15-1A, IGHD1OR15-1B, IGHD2-21, IGHD4-11, IGHD4-17, IGHD4-23, IGHD4-4,
IGHD4OR15-4A, IGHD4OR15-4B, IGHD5-12, IGHD5-18, IGHD5-24, IGHD5-5, IGHD5OR15-5A, IGHD5OR15-5B, IGHD6-13, IGHD6-19, IGHD6-25, IGHD6-6, IGHD7-27, IGHV1OR16-2, IGHVIII-22-2, KRT18P53, NMTRS-TGA3-1, RP1-66C13.2, RP11-145M9.2, RP11-157B13.10, RP11-23E10.5, RP11-324E6.8, RP11-395E19.5, RP11-432M8.4, RP11-435I10.6,
RP11-467N20.8, RP11-552E4.4, RP6-166C19.17, RP6-166C19.18, RP6-166C19.20, RP6-166C19.23, RPL41P5, TRBD1, TRDD1, TRDD2, TRDD3, TSPY16P, USP9YP22, USP9YP24, WI2-1043J20.1, AC087651.1, GS1-388B5.8, TSPY21P, RP11-483E23.12, RP11-536P16.11, CH17-184J24.5, AC087499.8, AC063956.1, AC063956.2, CTB-147N14.7,
RP11-507A3.1, CT47A6, RP11-105L10.1, CTD-2057D4.2, RP13-177J6.1, RP13-177J6.2, TSPY18P, TSPY19P, TRAPPC2P9, ELOCP13, RP1-37N7.7, CTD-2579N5.4, RP11-42I10.3, RP11-485B17.12, KRTAP9-11P, OR9G2P, NUGGC, CYP3A137P, INKA2, CH17-223I5.7, AP000351.4, GU182354.3, DUX4L12, AC006335.10, RP4-608O15.3
